Compounds and their targets, DGIdb
Organism: Homo sapiens
Each line gives the genes, then the name.

CNR1 (TTD) -> Pyrazole derivative 14
CNR1 (TTD) -> Pyrazole derivative 15
CNR1 (TTD) -> Pyrazole derivative 17
CNR1 (TTD) -> Pyrazole derivative 24
CNR1 (TTD) -> Pyrazole derivative 25
CNR1 (TTD) -> Pyrazole derivative 26
CNR1 (TTD) -> Pyrazole derivative 28
CNR1 (TTD) -> Pyrazole derivative 29
CNR1 (TTD) -> Pyrazole derivative 3
CNR1 (TTD) -> Pyrazole derivative 31
CNR1 (TTD) -> Pyrazole derivative 32
CNR1 (TTD) -> Pyrazole derivative 36
CNR1 (TTD) -> Pyrazole derivative 38
CNR1 (TTD) -> Pyrazole derivative 4
CNR1 (TTD) -> Pyrazole derivative 40
CNR1 (TTD) -> Pyrazole derivative 57
CNR1 (TTD) -> Pyrazole derivative 60
CNR1 (TTD) -> Pyrazolo[1,5-a]pyrimidine derivative 11
CNR1 (TTD) -> Pyrazolo[1,5-a]pyrimidine derivative 12
CNR1 (TTD) -> Pyrazolo[1,5-a]pyrimidine derivative 13
CNR1 (TTD) -> Pyrazolo[1,5-a]pyrimidine derivative 2
CNR1 (TTD) -> Pyrazolo[1,5-a]pyrimidine derivative 7
CNR1 (TTD) -> Pyrido[2,3-d]pyrimidine derivative 2
CNR1 (TTD) -> Pyrrole derivative 1
CNR1 (TTD) -> Pyrrole derivative 3
CNR1 (TTD) -> Sulfonylated piperazine derivative 5
CNR1 (TTD) -> CB1 antagonist, Bayer
CNR1 (TTD); CNR2 (TTD) -> Cyano(dimethyl)methyl isoxazoles and [1,3,4]-thiadiazoles derivative 1
CNR1 (TTD); CNR2 (TTD) -> N,N-methylenebis-2-phenylacetamide and benzenesulfonamide derivative 3
CNR1 (TTD); CNR2 (TTD) -> GW-42004
CNR1 (TTD); CNR2 (TTD) -> Cyano(dimethyl)methyl isoxazoles and [1,3,4]-thiadiazoles derivative 2
CNR1 (TTD); CNR2 (TTD) -> Phytocannabinoid/aminoalkylindole derivative 2
CNR1 (TTD); CNR2 (TTD) -> PMID27215781-Compound-2
CNR1 (TTD); CNR2 (TTD) -> PMID27215781-Compound-37
CNR1 (TTD); CNR2 (TTD) -> 2-cycloalkyl resorcinol cannabinoid ligand derivative 1
CNR1 (TTD); CNR2 (TTD) -> 2-cycloalkyl resorcinol cannabinoid ligand derivative 2
CNR1 (TTD); CNR2 (TTD) -> Carbazole-3-carboxamide analog 1
CNR1 (TTD); CNR2 (TTD) -> Tricyclic phytocannabinoid derivative 1
CNR1 (TTD); CNR2 (TTD) -> Tricyclic phytocannabinoid derivative 2
CNR1 (TTD); CNR2 (TTD) -> Dronabinol oral solution
